ZNF736 (zinc finger protein 736)
Homo sapiens, ChEA3 tissue library, lymphatic

Content: genes co-expressed with the factor in samples of this tissue

Co-expressed genes (300):
MTO1, SULT1B1, LRP2BP, GNRHR2, CCDC125, NR2C2, ZNF675, PIKFYVE, SLC9A7, TMEM212, CNR2, PANK2, ZNF431, EMC3-AS1, ZNF264, ZNF627, ZNF429, MAPKAPK5, ZNF43, TMEM268, COL19A1, ZNF14, RC3H2, EFCAB13, CTD-2026D20.3,
DMXL1, IL6STP1, ZNF528, ZNF780B, MAP3K2, HTT, TRIM25, ANKUB1, GIGYF2, ZNF417, BRWD3, DCP2, ZNF252P, CH17-260O16.1, CH17-385C13.2, ZMYM2, CD177P1, MTCO1P29, TAF1D, ZNF788P, JAK2, ZNF470, FPR2, TEP1, ZNF347,
TMC5, PRDM11, FEM1B, DOP1B, AC108868.3, MCM9, TLR6, NPIPB4, ZNF829, PDP2, GCA, USP6NL, ZNF107, ZNF708, VPS13A, ANKRD33B, ZNF208, ZNF611, ZNF780A, AC005822.1, EVI5, KCNK3, BLTP3A, SEPTIN14, RPL23A,
RNF24, ALG10, CLEC4E, SMG1P7, RP11-124L9.2, LCOR, UTP14C, PRR14L, TXNDC16, RP11-701H24.9, NOP56, RIC1, PGBD4, RP11-1267H10.1, CAPS2, UST, ZNF808, LIMD1, CSKMT, LRIG2, UBE4B, RP11-849F2.10, HYCC2, CTBP2P1, KANSL1L,
NANOS1, RP11-450H5.4, RP11-174F8.1, UBTFL10, FBXW2, DDI2, TRNT1, RP11-678B3.1, UBR5, RP11-497H16.7, ZNF850, CLEC7A, AC004980.7, LRRC37A3, FAM184B, CTD-2647E9.1, CFAP54, POU2F1, AGO3, ZNF841, ZNF652, SSR4P1, PCF11, PSPC1, CCAR1,
TUBBP2, SYP, STRBP, MTND3P7, GNPTAB, SPAST, SMG1P4, SHF, TET3, TFEC, FBXL13, TRO, DAPP1, DTWD2, CTD-2206N4.5, AP3S2, RBMX, RP11-747E23.1, ZBTB7A, SLC24A4, ATOSA, SETDB1, KDM2B, DUX4L20, DUX4L22,
DUX4L23, DUX4L24, AC005176.1, RP11-790I12.4, SCAND3, TMEM107, UBE2W, PGLYRP1, KNOP1P3, KLC1, KIAA0232, EIF4A2, DNM1P47, SFT2D2, ZNF324B, RBMY2YP, ZNF525, FOXK1, SPPL2B, MARK2P15, GNL3, DUX4L25, LNX2, EEF1GP6, C12orf76,
RP3-431C21.1, CDC5L, CUL3, RP11-89C3.2, CRIPTOP6, FBXW7, CCDC186, ZNF561, CYP2D7, ZNF37A, DPY19L3, ABC12-47043100G14.2, ZNF891, SNURF, DENND4A, LRRK2, ZNF587B, SLC16A10, SMCHD1, RRAGD, IKZF3, RBM12B, SSH2, ME2, RP11-373N24.2,
SIAE, LGMNP1, SLC9B1, CTC1, CSF2RA, ARID1B, TRMT112P2, BRWD1, RP11-330H6.5, GTF2H2C, SMCR8, ZNF782, TMEM161B, DKC1, ANKRD26, GUSBP9, KPNA5, RP11-28O3.1, PALB2, BLOC1S6, ZBTB24, ZDHHC21, ACTL10, KBTBD7, CTD-2309H9.4,
RP11-521A24.1, HES7, MS4A6E, REM2, APAF1, UBXN7, ZNRF2, SLC35E2B, RP11-432M8.12, ERCC6L2, USP17L4, AC010967.1, CSMD1, RALYL, RP11-846F4.10, POLR2CP1, RP11-554D14.5, SNRPGP1, TSPY6P, BIRC6, RP11-98L5.5, ING5, RP11-386M24.1, KCTD19, ZNF254,
RP11-529P9.1, CENPUP2, ADNP, PPP4R2, NPM1P14, TLE3, RP11-32B5.1, NBPF10, RABGGTB, LMTK2, MIGA1, AF228730.8, SMG1, ZNF658B, ATP2B1, ZNF776, RBM14-RBM4, NETO1, MRPS21P2, RP4-775D17.1, TP53INP1, FSD2, DIP2B, MARCHF1, ZNF554,
SCAF8, PILRA, RC3H1, RP11-232D9.4, TNRC6B, USP9Y, OFD1P5Y, CAMK1D, ZNF614, ANKRD20A19P, WBP1LP5, FBXL17, ST8SIA4, RP11-64C12.7, AGO1, ARHGAP12, OTUD6A, RANBP1, CYP46A1, TRIM56, FBXL4, ASB1, LCLAT1, ELK4, ERVW-1
